PMC5503541-oncotarget-08-38399-s003.docx-1-HOXA10 HOXA10
Homo sapiens, Enrichr library Rummagene transcription factors

Study: PMC5503541
Set type: gene sets mined from supplementary tables of open-access papers
Resource: https://rummagene.com/

Genes (58):
KLHL35, KCNK15, KBTBD12, HOXD10, KLK1, IGSF23, KCP, HOXA11, SPACA6, ITLN2, JPH3, SHISAL1, HTR1D, KCNH8, KCNQ4, KHDRBS3, KCNG1, KCNS1, PLAAT1, LARP6, LDLRAD3, KCNJ12, KCNB2, HOXA9, CFAP92,
KLK12, KIF26A, PLPPR1, HOXC10, INSM1, HOXC12, HOXA2, HYLS1, IGF2BP1, HPN, LANCL3, KCNIP3, KLK13, HOXA5, KLF7, KRT7, KCNG3, IFNLR1, CEP126, KCNMB3, HTR2C, KCNK6, KCNF1, LIPC, IGFBP1,
KCNJ18, HOXC8, KLK10, ITLN1, KCNK9, IGFALS, KLRG2, INHA
